mesothoracic tergotrochanter muscle
Drosophila melanogaster, Alliance of Genome Resources curated wild-type expression

Extracoxal trochanter depressor muscle of the adult mesothoracic leg. This large muscle attaches dorsally onto the lateral scutum, adjacent to the wing base. It extends ventrally to converge to a single tendon that attaches onto a medial projection of the trochanter within the coxa. This muscle is the principal executor of the jump response. It is the largest synchronous (control) flight muscle, contracting at the onset of flight to extend the mesothoracic femur and tibia (Dickinson and Tu, 1997). It is innervated by the tergotrochanter muscle motor neuron.

Identifier: FBbt:00058925
Synonyms: jump muscle; mesothoracic extracoxal trochanter depressor muscle 66; mesothoracic extracoxal trochanter depressor of trochanter; TDM; TDT; tergal depressor of the trochanter muscle
Parent terms: is a flight control muscle; is a extracoxal trochanter depressor muscle; is a indirect flight muscle; is a mesothoracic depressor muscle
Child terms with annotated genes: mesothoracic tergotrochanter muscle cell (13)

Genes expressed here (1):
- salm (spalt major): (adult stage, immunohistochemistry) PMID:36333356

Further genes annotated to more specific terms (13):
Mhc, Act79B, Dgk, Scp1, b, Mef2, TpnC41C, Zasp52, sd, ewg, Zasp66, Tig, RyR
